filopodium
Rattus norvegicus, Gene Ontology annotations

Thin, stiff, actin-based protrusion extended by the leading edge of a motile cell such as a crawling fibroblast or amoeba, or an axonal or dendritic growth cone, or a dendritic shaft.

Identifier: GO:0030175
Parent terms: is a actin-based cell projection
Child terms with annotated genes: filopodium membrane (20); filopodium tip (20); dendritic filopodium (5); growth cone filopodium (4)
Aspect: cellular component
Evidence codes: IBA biological aspect of ancestor; IDA direct assay; IEA electronic annotation; ISO sequence orthology; ISS sequence or structural similarity

Genes annotated directly (38):
- Nf2 (NF2, moesin-ezrin-radixin like (MERLIN) tumor suppressor): is active in, IBA | located in, ISO
- Ppp1r9a (protein phosphatase 1, regulatory subunit 9A): is active in, IBA | located in, IDA PMID:15473970; IDA PMID:16899074
- Ptprz1 (protein tyrosine phosphatase, receptor type Z1): located in, IDA PMID:9660874
- Vamp7 (vesicle-associated membrane protein 7): located in, IDA PMID:19745841
- Shtn1 (shootin 1): located in, IDA PMID:18519736; IDA PMID:23453953; IEA
- Epha4 (Eph receptor A4): located in, IDA PMID:19086003
- Actg2 (actin gamma 2, smooth muscle): located in, ISS (part of mesenchymal stem cell)
- Acta2 (actin alpha 2, smooth muscle): located in, ISS (part of mesenchymal stem cell)
- Srcin1 (SRC kinase signaling inhibitor 1): located in, IDA PMID:10625663
- Dbn1 (drebrin 1): located in, IDA PMID:19222710
- Palm (paralemmin): is active in, IBA | located in, ISO
- Rapgef3 (Rap guanine nucleotide exchange factor 3): located in, IDA (part of thyroid follicular cell) PMID:21047789; ISO
- Kcnn3 (potassium calcium-activated channel subfamily N member 3): located in, IDA PMID:17459146
- Cfl1 (cofilin 1): located in, IDA PMID:24515839
- Acta1 (actin, alpha 1, skeletal muscle): located in, ISS (part of mesenchymal stem cell)
- Ezr (ezrin): is active in, IBA | located in, IDA PMID:21753079; IEA; ISO
- Ppp1r9b (protein phosphatase 1, regulatory subunit 9B): is active in, IBA | located in, ISS; IEA; ISO
- Cxadr (CXADR cell adhesion molecule): located in, ISS; ISO
- Msn (moesin): is active in, IBA | located in, IEA; ISO
- Tenm2 (teneurin transmembrane protein 2): located in, ISS; IEA
- Ermn (ermin): is active in, IBA | located in, IEA; ISO
- Crp (C-reactive protein): located in, IDA PMID:22090504
- Actc1 (actin, alpha, cardiac muscle 1): located in, ISS (part of mesenchymal stem cell)
- Myo10 (myosin X): is active in, IBA | located in, IEA; ISO
- Snap25 (synaptosome associated protein 25): located in, IDA PMID:10625663
- Rufy3 (RUN and FYVE domain containing 3): located in, IDA PMID:17439943; IEA
- Rdx (radixin): is active in, IBA | located in, IDA (part of thyroid follicular cell) PMID:21047789; IEA; ISO
- Myo1b (myosin Ib): located in, IDA PMID:20610386
- Pdpn (podoplanin): located in, ISS; ISO
- Fscn3 (fascin actin-bundling protein 3): is active in, IBA
- Itga6 (integrin subunit alpha 6): located in, IDA PMID:13130099
- Palld (palladin, cytoskeletal associated protein): located in, IDA PMID:12932445
- Gpm6a (glycoprotein m6a): is active in, IBA | located in, IDA PMID:16286650; IEA
- Trpv4 (transient receptor potential cation channel, subfamily V, member 4): located in, IDA PMID:20657843
- Fscn1 (fascin actin-bundling protein 1): is active in, IBA | located in, IDA PMID:8769857; IEA; ISO
- Lrrc7 (leucine rich repeat containing 7): located in, IDA PMID:18248607
- Samd14 (sterile alpha motif domain containing 14): is active in, IBA
- Sdc3 (syndecan 3): located in, IDA PMID:9553134

Genes annotated directly: located in, ISS; IEA; ISO (7):
Fgf13, Kitlg, Mtm1, Podxl, Ripor2, Tubb3, Unc5c

Genes annotated directly: located in, IEA (15):
- C13h1orf226 (similar to human chromosome 1 open reading frame 226)
- B4galt1 (beta-1,4-galactosyltransferase 1)
- Ngdn (neuroguidin)
- Myo6 (myosin VI)
- Adgra2 (adhesion G protein-coupled receptor A2)
- Baiap2 (BAR/IMD domain containing adaptor protein 2)
- Abi2 (abl-interactor 2)
- Abi1 (abl-interactor 1)
- Nherf1 (NHERF family PDZ scaffold protein 1)
- Inppl1 (inositol polyphosphate phosphatase-like 1)
- Igf2bp1 (insulin-like growth factor 2 mRNA binding protein 1)
- Nos1ap (nitric oxide synthase 1 adaptor protein)
- Fmr1 (fragile X messenger ribonucleoprotein 1)
- Farp1 (FERM, ARH/RhoGEF and pleckstrin domain protein 1)
- Fgd2 (FYVE, RhoGEF and PH domain containing 2)

Genes annotated directly: located in, ISO (19):
Cdc42, Cdk5, Dync1h1, Fat1, Iqgap2, Itgb1, Scimp, Spata13, Spef1, Tm4sf19, Tubb4a, Tubb4b, Tubb5, Tubb6, Twf1, Twf2, Utrn, Vil1, Washc1

Genes annotated directly: located in, IEA; ISO (14):
- Acp3 (acid phosphatase 3)
- Actn2 (actinin alpha 2)
- Cd302 (CD302 molecule)
- Dag1 (dystroglycan 1)
- Dmd (dystrophin)
- Dnali1 (dynein, axonemal, light intermediate chain 1)
- Dync2i2 (dynein 2 intermediate chain 2)
- Enah (ENAH, actin regulator)
- Fgd4 (FYVE, RhoGEF and PH domain containing 4)
- Lcp1 (lymphocyte cytosolic protein 1)
- Myo1g (myosin IG)
- Myo3a (myosin IIIA)
- Vasp (vasodilator-stimulated phosphoprotein)
- Vcam1 (vascular cell adhesion molecule 1)

Further genes annotated to more specific terms (31):
- Abitram (actin binding transcription modulator)
- Akap5 (A-kinase anchoring protein 5)
- Antxr1 (ANTXR cell adhesion molecule 1)
- Ap2a1 (adaptor related protein complex 2 subunit alpha 1)
- Apbb1 (amyloid beta precursor protein binding family B member 1)
- App (amyloid beta precursor protein)
- Arf6 (ARF GTPase 6)
- Cib1 (calcium and integrin binding 1)
- Cnp (2',3'-cyclic nucleotide 3' phosphodiesterase)
- Cyfip1 (cytoplasmic FMR1 interacting protein 1)
- Ephb1 (Eph receptor B1)
- Fzd3 (frizzled class receptor 3)
- Fzd9 (frizzled class receptor 9)
- Gap43 (growth associated protein 43)
- Itga3 (integrin subunit alpha 3)
- Itgav (integrin subunit alpha V)
- Itgb3 (integrin subunit beta 3)
- Map2 (microtubule-associated protein 2)
- Morn4 (MORN repeat containing 4)
- Myo3b (myosin IIIB)
- Myo5a (myosin VA)
- Myo9b (myosin IXb)
- Ninj1 (ninjurin 1)
- Nlgn1 (neuroligin 1)
- Nsf (N-ethylmaleimide sensitive factor, vesicle fusing ATPase)
- Osbpl3 (oxysterol binding protein-like 3)
- Src (SRC proto-oncogene, non-receptor tyrosine kinase)
- Syne2 (spectrin repeat containing nuclear envelope protein 2)
- Tbc1d10c (TBC1 domain family, member 10C)
- Ttyh1 (tweety family member 1)
- Ube2k (ubiquitin-conjugating enzyme E2K)
